Organism: Homo sapiens
Source: GenCC gene-disease validity submissions

Genes (1):
- PRKCD (protein kinase C delta): strong (autosomal recessive, Labcorp Genetics (formerly Invitae)) PMID:11976687 PMID:23319571; strong (autosomal recessive, PanelApp Australia) PMID:11976687 PMID:23319571; supportive (autosomal recessive, Orphanet) PMID:23430113

Disease: autoimmune lymphoproliferative syndrome, type III caused by mutation in PRKCD
Identifier: MONDO:8000024
